microRNA set: kinase regulator activity
Species: Homo sapiens
Database: miEAA, miRPathDB GO Molecular function mature

microRNAs (24):
hsa-miR-1246 hsa-miR-126-3p hsa-miR-1306-3p hsa-miR-133b hsa-miR-1343-5p hsa-miR-148a-3p hsa-miR-152-3p hsa-miR-155-5p hsa-miR-181a-5p hsa-miR-193b-3p hsa-miR-196b-5p hsa-miR-19a-3p hsa-miR-296-3p hsa-miR-3175 hsa-miR-3692-3p hsa-miR-422a hsa-miR-451a hsa-miR-455-5p hsa-miR-4700-3p hsa-miR-503-5p hsa-miR-639 hsa-miR-6805-5p hsa-miR-93-3p hsa-miR-939-5p
